CDCA8
Homo sapiens, Enrichr library BioPlex 2017

Set type: proteins that physically interact with the named protein or belong to its complex
Resource: http://bioplex.hms.harvard.edu/

Genes (17):
- ATP4A (ATPase H+/K+ transporting subunit alpha)
- BIRC5 (baculoviral IAP repeat containing 5)
- CAMK2A (calcium/calmodulin dependent protein kinase II alpha)
- CRMP1 (collapsin response mediator protein 1)
- DCLK1 (doublecortin like kinase 1)
- DPYSL3 (dihydropyrimidinase like 3)
- GNG2 (G protein subunit gamma 2)
- MAPT (microtubule associated protein tau)
- MTHFR (methylenetetrahydrofolate reductase)
- MYH3 (myosin heavy chain 3)
- MYH4 (myosin heavy chain 4)
- MYH7 (myosin heavy chain 7)
- SNAP91 (synaptosome associated protein 91)
- STXBP1 (syntaxin binding protein 1)
- SYT1 (synaptotagmin 1)
- TRIM44 (TRIM family member 44)
- VSNL1 (visinin like 1)
